# ACUGAAC

Organism: Homo sapiens
Source: miEAA, miRBase Seed family mature

microRNAs (1):
- hsa-miR-4724-5p
